Gene list: TG(22:2(13Z,16Z)/22:5(4Z,7Z,10Z,13Z,16Z)/o-18:0)
Species: Homo sapiens
Database: Harmonizome dataset HMDB Metabolites of Enzymes
Link: http://www.hmdb.ca/metabolites/HMDB54570
Set type: metabolite
Association: protein-metabolite associations by manual literature curation
Measurement: association by literature curation

Genes (34):
MGLL, PNPLA3, APOA1, PNLIPRP2, CPT2, CES1, DGAT1, PLB1, LIPG, CD36, MTTP, APOB, APOE, CEL, CPT1A, LIPE, PNLIPRP1, APOA4, CETP, SLC27A1, CPT1B, MOGAT2, PNPLA4, LIPC, DGAT2,
LIPF, APOC3, MOGAT3, PNLIP, APOA5, LIPA, P4HB, MOGAT1, LPL
